Decreased Fear-Related Response MP:0003460
Mus musculus, Enrichr library MGI Mammalian Phenotype Level 4 2024

Set type: genes associated with a phenotype
Resource: http://www.informatics.jax.org/

Genes (14):
- Map2 (microtubule-associated protein 2)
- Git1 (GIT ArfGAP 1)
- Trpa1 (transient receptor potential cation channel, subfamily A, member 1)
- Fxr2 (FMR1 autosomal homolog 2)
- Tmem35a (transmembrane protein 35A)
- Grik2 (glutamate receptor, ionotropic, kainate 2 (beta 2))
- Naglu (alpha-N-acetylglucosaminidase (Sanfilippo disease IIIB))
- Trpc5 (transient receptor potential cation channel, subfamily C, member 5)
- Arc (activity regulated cytoskeletal-associated protein)
- Arx (aristaless related homeobox)
- Kcnt1 (potassium channel, subfamily T, member 1)
- Gtf2ird1 (general transcription factor II I repeat domain-containing 1)
- Ptch1 (patched 1)
- Tlr3 (toll-like receptor 3)
